GO0030061 mitochondrial crista
Mus musculus, miEAA, miRWalk GO mature

microRNAs (1):
- mmu-miR-1a-3p
